Organism: Mus musculus
Source: miEAA, GO Annotations indirect mature

microRNAs (11):
- mmu-miR-144-3p
- mmu-miR-16-1-3p
- mmu-miR-466f-3p
- mmu-miR-466q
- mmu-miR-467f
- mmu-miR-503-3p
- mmu-miR-669c-3p
- mmu-miR-672-3p
- mmu-miR-7212-3p
- mmu-miR-7b-5p
- mmu-miR-8118

microRNA set: gap junction channel activity involved in AV node cell-bundle of His cell electrical coupling (GO:0086077)
